peptidyl-tyrosine phosphorylation (GO:0018108)
Drosophila melanogaster, FlyEnrichr library GO Biological Process 2018

Set type: genes annotated to a Gene Ontology biological process

Genes (17):
- Abl (Abl tyrosine kinase)
- Ack (Activated Cdc42 kinase)
- Btk (Bruton tyrosine kinase)
- Csk (C-terminal Src kinase)
- FER (FER tyrosine kinase)
- hop (hopscotch)
- Ptp61F (Protein tyrosine phosphatase 61F)
- Ptpmeg (Protein tyrosine phosphatase Meg)
- Ptpmeg2 (Protein tyrosine phosphatase Meg2)
- sev (sevenless)
- smal (smoke alarm)
- Src42A (Src oncogene at 42A)
- Src64B (Src oncogene at 64B)
- Tie (Tie-like receptor tyrosine kinase)
- tor (torso)
- Wee1 (Wee1 kinase)
- Wsck (wsck)
